Compound: PD230956
Species: Homo sapiens
Database: Probes & Drugs

Targets (5):
- FBXO3 (F-box protein 3): biochemical pActivity 4.8
- FFP: biochemical pActivity 4.1
- GAA (alpha glucosidase): biochemical pActivity 4.45
- MAPT (microtubule associated protein tau): biochemical pActivity 4.6
- RORC (RAR related orphan receptor C): biochemical pActivity 5.03
